EKVX
Homo sapiens, Enrichr library DepMap WG CRISPR Screens Broad CellLines 2019

Set type: genes whose CRISPR knockout reduces the fitness of a cancer cell line
Resource: https://depmap.org/

Genes (334):
MRPL30 TADA2B SLC3A2 ATIC ZNF74 C17orf58 LGALS9B RHPN1 VPS16 SOCS3 NDUFAF4 MTRF1L ATP5F1A PAICS MICOS13 ABHD17A KLHDC8A WARS2 PEF1 COX6B1 NDUFAF7 VPS52 ATP2B1 RBM33 ITGAV
TAF6L COMT MRPL51 BPTF FOXRED1 ELMO2 TXN2 NDUFA10 PIGH PDS5A WASHC3 PDSS2 FDX2 DPPA5 KCNA10 TRUB2 MRPL44 MRM3 DET1 MCRS1 HAX1 SUGP2 PRAMEF5 ALG5 UAP1
PDCL PCYT2 KRT17 FABP5 SGPL1 PITRM1 KLF5 CR1L HTRA2 CTDNEP1 FPGS HNRNPCL1 PALB2 MRPL37 GTPBP10 CYB5B NDUFS1 MATK PLEKHN1 ZNF658 MRM2 CLUH KRTAP4-7 MRPL22 ATP5MG
CEP135 MRPS28 AP1M1 MTERF4 NUP58 COA3 NDUFS8 TTF1 COA6 ZBTB7A LIMS1 EMC6 FLVCR1 CDCA3 VOPP1 CDC50A IGSF3 KCNK4 PMM2 KMT2A CSDE1 LSM10 ARF1 RPIA GDI2
ATXN7L3 RC3H1 PABIR1 RER1 DNM1 TUBD1 SRRD NDUFB3 ABCG1 RBX1 EMC2 ESCO2 ATP5PO ZC3H11A DIDO1 RMND1 MPI FOXL2 COP1 TRIM49C UQCR10 ARPC2 TMEM242 DMRTA2 PDE12
KLHL40 VPS8 SAP130 RAB10 MRPL47 RAB7A ALG6 ALG8 YME1L1 PDCD6IP ANKRD54 GFPT1 BET1 EPC1 DPM3 NME6 TNPO1 NOA1 TAF3 MTRFR ITGB5 NDUFS3 H2BC18 RFK NRBF2
MEN1 COX10 COQ7 NDUFB9 ASF1B NFYA PRP4K KIAA1143 DCAF6 DDN EXOC2 OPA1 KRTAP19-3 IRS2 MEAF6 GTF2H2 FECH WASHC5 DPPA2 SCO1 TFB1M NDUFV2 TAF5L ZZZ3 PSAT1
TAF12 TRIT1 CDRT15P3 NDUFC2 UXS1 ATP5PB CPAP SREBF1 COX19 HNF1B LARP1 TMEM167A GTF3C3 EIF3J TMEM41B BRPF1 CARS2 COX11 ARHGEF7 SLC35A1 TPM4 AHCYL1 GFM2 CLPP PIGS
MRPL48 NUFIP1 NDUFA9 NR4A1 PTDSS2 MPHOSPH6 TRIP13 LYRM2 MED27 GAB2 CNEP1R1 TYMS NDUFAF1 MSRB1 COMMD8 SELENOI CHCHD3 EGFR H2BC10 PTPN1 TRMT10C AP1G1 PRAMEF17 PDSS1 TIGD1
SLBP PXN VPS54 PIGP KMT2B ACAD9 AKIRIN1 MAD2L1BP UBAP2L POLG ERBB2 COQ5 MTG1 SMUG1 CD1D ACD TRMT6 LIG3 OGDH NDUFB2 IBA57 MRPL24 MGAT1 ATPAF1 MRPL23
MCAT NDUFB7 CIT C19orf25 NSUN4 MIGA2 MTCH2 STT3B SKIC2 CS CAMLG ACLY TIMMDC1 UBE2K PRODH CCP110 NDUFS7 MRPL46 COA5 CDK12 PARN RPUSD4 KRTDAP ATP5PF SPTSSA
CEP152 NDUFC1 DND1 MRPS30 DGCR6L SOAT1 SMARCA2 GATB ALG12 UTP6 MRPL1 ZFP36L1 TEFM MRPS2 YPEL1 TSC22D2 PCNX3 LIN52 KXD1 PTAR1 RBM4 CLK2 IPPK ATPAF2 DPM1
MT2A DDX39B DNMT1 DNAJB1 KCNC4 FOSL2 NDUFA3 UQCC1 UQCC2 RPUSD3 UGP2 GPR179 ANKRD11 RBFA STT3A MIMS1 ABT1 TDP2 EED SUCO TOMM70 SPRING1 OST4 RASD2 GEMIN2
GON4L PPFIA4 CRAMP1 MTRNR2L1 SCAF8 H2BC15 TADA1 NDUFB5 COX4I1
